negative regulation of bone resorption
Sus scrofa, Gene Ontology annotations

Any process that stops, prevents, or reduces the frequency, rate or extent of bone resorption.

Identifier: GO:0045779
Synonyms: down regulation of bone resorption; down-regulation of bone resorption; downregulation of bone resorption
Parent terms: is a regulation of bone resorption; is a negative regulation of bone remodeling
Regulates: negatively regulates bone resorption
Aspect: biological process
Evidence codes: IBA biological aspect of ancestor; IEA electronic annotation

Genes annotated directly (5):
- UBASH3B (ubiquitin associated and SH3 domain containing B): involved in, IBA
- INPP5D (inositol polyphosphate-5-phosphatase D): involved in, IBA
- DUSP18 (dual specificity phosphatase 18): involved in, IEA
- GPR137B (G protein-coupled receptor 137B): involved in, IBA
- CARTPT (CART prepropeptide): involved in, IBA; IEA
